Organism: Candida dubliniensis CD36
Source: Gene Ontology annotations
Aspect: biological process
Evidence codes: IEA electronic annotation

Genes annotated directly (1):
- HEM4 (uroporphyrinogen-III synthase): acts upstream of or within, IEA

GO term: uroporphyrinogen III biosynthetic process
The chemical reactions and pathways resulting in the formation of uroporphyrinogen III.
Identifier: GO:0006780
Synonyms: uroporphyrinogen III anabolism; uroporphyrinogen III biosynthesis; uroporphyrinogen III formation; uroporphyrinogen III synthesis
Parent terms: is a porphyrin-containing compound biosynthetic process; is a carboxylic acid biosynthetic process; is a uroporphyrinogen III metabolic process
